TG(22:0/18:2(9Z,12Z)/20:5(5Z,8Z,11Z,14Z,17Z))
Homo sapiens, Harmonizome dataset HMDB Metabolites of Enzymes

Link: http://www.hmdb.ca/metabolites/HMDB46652
Set type: metabolite
Association: protein-metabolite associations by manual literature curation
Measurement: association by literature curation

Genes (34):
- CPT2 (carnitine palmitoyltransferase 2)
- APOA1 (apolipoprotein A1)
- SLC27A1 (solute carrier family 27 member 1)
- PNLIP (pancreatic lipase)
- LPL (lipoprotein lipase)
- MTTP (microsomal triglyceride transfer protein)
- APOE (apolipoprotein E)
- MOGAT1 (monoacylglycerol O-acyltransferase 1)
- APOA4 (apolipoprotein A4)
- LIPG (lipase G, endothelial type)
- P4HB (prolyl 4-hydroxylase subunit beta)
- CEL (carboxyl ester lipase)
- DGAT2 (diacylglycerol O-acyltransferase 2)
- LIPC (lipase C, hepatic type)
- APOC3 (apolipoprotein C3)
- PNPLA3 (patatin like domain 3, 1-acylglycerol-3-phosphate O-acyltransferase)
- MOGAT3 (monoacylglycerol O-acyltransferase 3)
- APOB (apolipoprotein B)
- PLB1 (phospholipase B1)
- CD36 (CD36 molecule (CD36 blood group))
- DGAT1 (diacylglycerol O-acyltransferase 1)
- MOGAT2 (monoacylglycerol O-acyltransferase 2)
- CPT1B (carnitine palmitoyltransferase 1B)
- LIPE (lipase E, hormone sensitive type)
- MGLL (monoglyceride lipase)
- LIPF (lipase F, gastric type)
- CETP (cholesteryl ester transfer protein)
- CPT1A (carnitine palmitoyltransferase 1A)
- LIPA (lipase A, lysosomal acid type)
- PNPLA4 (patatin like domain 4, phospholipase and triacylglycerol lipase)
- APOA5 (apolipoprotein A5)
- PNLIPRP2 (pancreatic lipase related protein 2 (gene/pseudogene))
- CES1 (carboxylesterase 1)
- PNLIPRP1 (pancreatic lipase related protein 1)
